Organism: Homo sapiens
Source: Enrichr library UK Biobank GWAS v1
Set type: genes mapped to variants associated with a trait
Resource: https://www.ukbiobank.ac.uk/tag/gwas/

Genes (25):
SURF6, IGF2R, TCF7L2, RTL9, PCSK9, LPA, LDLR, HMGCR, RFTN2, MED14, APOE, LPL, CXXC5, ABCG8, BUD13, PSRC1, SUGP1, CDKN2B, ZPR1, HNF1A, NECTIN2, TMEM128, CELSR2, TRIB1, TDRD15

Gene list: Medication atorvastatin 20003 1141146234
